Organism: Xenopus tropicalis
Source: Gene Ontology annotations
Aspect: molecular function
Evidence codes: IBA biological aspect of ancestor; IEA electronic annotation

Genes annotated directly (1):
- slc6a4 (solute carrier family 6 (neurotransmitter transporter), member 4): enables, IEA; IBA

Genes annotated directly: enables, IBA (9):
- slc18a1.8 (solute carrier family 18 member A1 gene 8)
- LOC101732756
- lyl1 (lymphoblastic leukemia associated hematopoiesis regulator 1)
- slc18a1.3 (solute carrier family 18 member A1 gene 3)
- slc18a1.4 (solute carrier family 18 member A1 gene 4)
- slc18a1.5 (solute carrier family 18 member A1 gene 5)
- slc18a1.7 (solute carrier family 18 member A1 gene 7)
- slc18a2 (solute carrier family 18 member A2)
- slc18a1 (solute carrier family 18 member A1)

GO term: serotonin:sodium:chloride symporter activity
Enables the transfer of a solute or solutes from one side of a membrane to the other according to the reaction: serotonin(out) + Na+(out) + Cl-(out) = serotonin(in) + Na+(in)+ Cl-(in).
Identifier: GO:0005335
Synonyms: serotonin transmembrane transporter activity; sodium/serotonin symporter activity
Parent terms: is a monoamine transmembrane transporter activity; is a sodium:chloride symporter activity
